microRNA set: Highly expressed in Prostate epithelial cell
Species: Homo sapiens
Database: miEAA, Cellular miRNAome Highly expressed mature

microRNAs (15):
hsa-miR-26a-5p, hsa-miR-205-5p, hsa-let-7a-5p, hsa-miR-182-5p, hsa-miR-100-5p, hsa-miR-148a-3p, hsa-let-7f-5p, hsa-miR-27a-3p, hsa-miR-92a-3p, hsa-miR-22-3p, hsa-miR-30a-5p, hsa-miR-21-5p, hsa-miR-31-5p, hsa-miR-191-5p, hsa-miR-192-5p
